Organism: Homo sapiens
Source: Harmonizome dataset GO Biological Process Annotations 2025
Set type: biological process
Association: gene-biological process associations from curated gene annotations
Measurement: association by literature curation

Genes (19):
ANXA1, BCL2L11, FAM107A, HNRNPU, ISL1, KLF9, MINDY4, NR3C1, PCK1, PCK2, REST, SSTR2, SSTR4, SSTR5, UBE2L3, ZFP36, ZFP36L1, ZFP36L2, ZNF764

Set: cellular response to glucocorticoid stimulus
Any process that results in a change in state or activity of a cell (in terms of movement, secretion, enzyme production, gene expression, etc.) as a result of a glucocorticoid stimulus. Glucocorticoids are hormonal C21 corticosteroids synthesized from cholesterol with the ability to bind with the cortisol receptor and trigger similar effects. Glucocorticoids act primarily on carbohydrate and protein metabolism, and have anti-inflammatory effects. (Gene Ontology, GO_0071385)
Link: http://amigo.geneontology.org/amigo/term/GO:0071385
